# epithelioma cell

Organism: Homo sapiens
Source: Harmonizome dataset TISSUES Curated Tissue Protein Expression Evidence Scores
Set type: tissue
Association: protein-tissue associations by integrating evidence from manual literature curation
Measurement: association by literature curation

A neoplasm cell of epithelial origin, ranging from benign (adenoma and papilloma) to malignant (carcinoma). (BRENDA Tissue and Enzyme Source Ontology, BTO_0000415)

Genes (915):
LMBR1, NEK1, IGF2BP3, MED15, NOS2, UBE2T, MVK, SMAD1, HCFC1, PHF11, CDH17, DNAJA2, ABHD2, RPS16, ANAPC5, SLA2, CTSO, ZBED8L, INTS3, GUF1, ADAM8, CANT1, MSL3, TNKS2, ZNF143,
OSGEP, HUNK, NDUFAF7, CCDC136, CHD9, WWOX, FKBP4, ZNF345, LZTR1, ZNF138, PLK4, TMCO1, NDUFV3, RPLP2, CEP162, RIMBP2, EIF3A, RTCB, URI1, TPI1, PPIP5K1, DIAPH3, PMCH, LRRC59, SUGT1,
BLTP2, CSF1, PTPN14, LZTFL1, NOTUM, UBB, ARMC10, SEMA6B, PSMA6, WDR5, ZNF396, CTNNB1, ATAD3A, GNAL, HIF1A, RBPJ, VMA12, KRT81, LONRF1, CARS2, CLDN7, G2E3, GCC2, LIMS1, PON3,
STK26, TP53BP2, DTD1, HBS1L, RRM1, NSUN5, ABI1, RNGTT, TPTE, MAZ, ING1, PPP2CB, POU5F1B, ADI1, KDM5B, FOXH1, PPP4C, HDHD5, CENPK, TP53, RAB6A, PCSK6, TPT1, ECI2, TESC,
PA2G4, MSX1, ETNK2, SART3, CAMK2D, NELFA, RC3H2, PTP4A1, RPL17, MAD2L1, PRMT5, CTSE, SORBS2, WBP1L, CES2, NCOA1, HNRNPL, GNL2, SCAP, NUBPL, EPCAM, SIRT5, ST13, HDLBP, MET,
KCNJ6, SMARCC1, NOXA1, HMGA2, SLBP, SRPRB, PARS2, KLF11, MAPK14, TRPC4AP, RIOK2, DGCR8, MYO10, RXRB, LDHB, TMPRSS4, TEX10, SCARB2, CMAS, TRMT10C, CD274, PGAM2, INF2, ASPH, ZBTB35,
HEATR6, MYH4, SFXN4, CTNNA1, CALCR, RBM48, KLHL12, SEC11A, OGDH, KARS1, HNRNPC, SPHK2, USP48, RBM15, ZNF136, CLTC, HERC6, HAVCR2, COL28A1, ESRP2, MAP4, GYG2, HMGB1, RAB13, CWC22,
GPR35, ACIN1, ODAM, SLC25A38, MAML2, ITPA, ZNHIT6, DUS2, ZFYVE26, ZNF621, ACACA, ECD, MATR3, KRT7, MDM4, ANKRD6, CINP, CCT7, COL4A3, VHL, ZNG1A, CRISPLD1, GEMIN8, ACBD4, RABEP1,
ZNF608, PSD3, CENPE, DEPDC1B, ESYT1, DEPDC1, TFAP2C, PTK6, PIH1D1, SLC9A4, PRPS2, VIP, STK11IP, TFDP3, SLC48A1, TMEM63B, INO80C, ECH1, EIF2B3, SRSF1, NRG1, ATP13A1, SLC12A8, HIF1AN, ZNF770,
TNRC18, ZNF322, PCIF1, RPS29, FOXM1, ZNF202, ZC3H14, ZNF513, CAMLG, CFAP298, CHRNA7, MEAK7, HNRNPK, CPSF3, MRTFA, IL13RA1, TSHR, UBA52, APEX1, RHOA, ATAD1, SMAD2, ARL5B, TMEM161A, KRT80,
RBM5, ACSL5, CA9, ABCA10, RPS6KA2, TPD52, TXN, QARS, ASNSD1, PPP2R5A, RYR3, PTPMT1, TERF2, RAE1, ERH, SYNE4, NAA15, CUL1, RPL9, CSTF3, ATRIP, HSPD1, CENPF, ACTN4, CRYAB,
ARHGEF28, SRXN1, MKS1, GCKR, LIMA1, EIF3M, GOLGA2, SYCP1, KPNB1, CARMIL1, ARPIN, STK11, KTN1, DEAF1, CYFIP1, DNM1L, BIRC5, RAMAC, AHNAK2, GZF1, LCK, PGR, ZNF574, RARRES2, ZNF519,
CALML5, CBFA2T3, TMTC4, MMP17, ARHGAP44, TGFB1, PDCD11, PYROXD1, PPY, TPM3, H2BC17, PSMC5, CDC37L1, THEMIS2, HDDC2, SLC2A5, ZNF664, FERMT1, CEP85L, ING2, LGALS1, NPIPB3, YWHAG, ZNF135, TUFT1,
MRPL49, SLC46A3, UBE2E3, RPAP1, ASPM, PSMC4, FOCAD, UBE3B, MSLN, SP100, NICN1, PPP2R3C, MRPL50, B4GALT5, KIAA0586, FNDC3B, URGCP, NDUFA13, UTP25, NR4A1, BFAR, PPP1R18, SIKE1, BRAF, CPN2,
LYSMD3, GABRB2, KIF18A, SLC66A1, FOS, FIBP, LASP1, KRIT1, ALKBH5, BLID, KPNA2, CHD7, PXYLP1, RPS27, PRPSAP1, RPS27A, IGF2BP2, PTOV1, ACSS3, CACTIN, PCGF5, BOD1L1, NIP7, PMPCA, HSPA5,
RPL29, ZNF692, ADGRE5, SLC38A4, ZNF155, PPHLN1, MUC1, SLC9A6, VPS54, NOTCH2, EEF1G, PYGB, CRTC3, INO80D, RUVBL1, DPP8, MUC17, MIOS, H1-2, PSMC1, SIGMAR1, TMEM176A, NOB1, RPS19, EHD4,
FAM174C, SYBU, VARS1, RRM2, CDK5RAP3, CTSB, UBE2K, GABRA5, CEP290, ADAM9, SMOX, GID8, EGLN2, CADPS2, SLC3A2, HIVEP2, IQCB1, PGAM1, HAX1, DHRS2, ARHGAP35, TIMP3, BRD4, FASTKD4, CASP8AP2,
CCDC134, LIMK2, PRLR, UBR4, DCAF12, ABCB5, PSMD3, LSM4, TYMS, TGM2, DGKD, NOC3L, TFAM, ADHFE1, NR5A2, FAM120C, MAGEC2, B3GALT1, EIF3E, MAP1LC3B, COA4, COPRS, ATIC, OXA1L, COP1,
PCYOX1, WWP1, LMNA, ZNF407, NUDT6, ATP9A, GALNT2, NONO, MTARC2, USP15, ROCK1, NRP1, MUC4, DTL, NEDD9, RGS12, HLA-E, TPD52L1, VIM, HMMR, TMEM139, PSMD6, NCF2, POMGNT1, DHX33,
ZNF397, FBLIM1, NPAS1, ZNF137P, TUBG1, CTC1, GABPB1, FTH1, ERBB4, RPGRIP1L, FBXO11, SINHCAF, RHBDL2, LGALS4, TPP2, CTAG2, PSMD5, ZDHHC7, CBLC, DDX31, CCT8, STX4, UBC, MED29, OSER1,
B3GALT5, EPAS1, RB1, RXFP4, ETV5, RPS15A, BTF3, CAD, MAPK8IP2, GPSM1, PLS3, ZG16, LMF1, MAGED2, NR1I2, TMEM184A, ZC4H2, HOXB7, CDK1, SUMO1, EBAG9, WDR82, RPP30, ZNF416, CAPZA2,
BPHL, RIC3, PPP2R5C, TBX3, NCOA4, PEX19, UBE2S, ZBTB17, PPP1R8, RPL13, YTHDF2, CTNNAL1, DCAF11, AMDHD1, ZRSR2, STK4, HDGF, CCT3, ASMTL, PLAAT4, ABCF1, SRSF11, VWF, OTUD4, IGHMBP2,
TP53I3, FBXO45, ZNF134, TPH1, NIBAN1, TFF1, SMIM7, MAP7D1, IKZF5, DDR1, CD44, KLHDC2, TRAF3IP3, NUGGC, TPM2, PTPN13, DCAF1, BRAP, PDIA3, WNK1, SLC38A5, ZNF132, PTPRN, PEPD, CORO7,
SLC23A2, CCN4, STEAP3, SNRPD2, TXNRD1, CCNT1, DDOST, C9orf78, PSMB5, MAPK3, SUPT16H, GLP1R, ZFR, RHNO1, TPM1, ZW10, IFI27L2, PTBP1, ANXA2, CHEK1, TUBB, CCDC40, RPS8, TFR2, BCR,
ANXA7, RAP1B, RPS3, RFC1, ENGASE, NCLN, ZKSCAN1, ABCA5, TMEM259, RBCK1, ABHD6, LGALS3, ADAM15, CAV2, MICALL1, TP73, RPS6, ERBB2, CNIH1, STIP1, HSPB1, ALAS1, ABCE1, NUTM1, SAFB,
MFSD2A, ZNF142, FGF2, STC2, PPAT, CCKBR, PLXNB1, ABCB6, INSIG1, NUPR1, PLAAT2, NIN, KRT16, ZNF140, CAMK2B, PEDS1-UBE2V1, PACSIN3, SF3A3, TRAF4, SCAF11, MFGE8, P3H4, BCAR1, CDC20, ICE2,
SCYL2, GAL3ST1, PPA2, GBA1, PRSS50, RPL3, UMPS, CASZ1, ZBTB7A, CACYBP, MTMR10, CEACAM1, TPR, RETSAT, SLC25A3, AP5M1, FNBP1L, USP7, UHRF1, SPNS1, RPS12, PI15, RNF31, NENF, RPS20,
USH1C, UBE3A, YIPF2, UBA3, SPINT2, RNF43, GREB1, RNF8, MCM10, RARB, TFAP2B, DUSP23, HAUS3, FAM76B, CEP85, IGBP1, EIF6, EVPL, ODR4, VPS13C, IKBKG, MAP3K8, SRP14, LPCAT2, MB21D2,
TRIP10, ZFHX3, GSTO2, RNF19A, METTL17, NOL9, LMAN1, GALNT6, CHP2, ZCCHC3, GGT1, TRIM45, MPHOSPH10, PIGT, SARNP, KCNA5, RHEB, TAOK2, PHF20, EXOSC2, STARD3, HSP90AA1, PQBP1, RMND1, TACC1,
GTF3C3, STK3, NUP107, PEDS1, MARS1, NCOR2, TARS1, UBE2R2, GTF2I, ABLIM3, ENTPD4, IL13RA2, ASH1L, SUCLA2, HSD17B13, ERMP1, C1orf116, UAP1, LARP1, RABEP2, LMO4, KRABD4, EPHB2, PTP4A2, MED6,
MMP13, TPX2, ZSCAN32, APOF, DNAJC11, BARD1, EMCN, ELMOD3, ACT, NUB1, SEL1L2, MYL12B, HTR1A, PCSK2, KRAS, KYNU, RAN, TRIM24, CNPY2, PLAAT3, SLC25A29, SLC22A9, TBC1D8B, MESD, TASP1,
EMC10, RER1, IFT46, ISYNA1, C1orf159, COQ2, HBP1, PAX4, SOD2, POTEF, CRMP1, MAPK7, S100A11, HLF, LGALS9, LGTN, HAUS4, FBXO9, MAD2L1P1, CCAR1, KIF16B, RNF128, TESK1, TSR1, AZI2,
PRRC2B, C14orf93, RRP7A, SLC11A2, VCPIP1, ESR1, BAZ2B, RLIM, SNCG, GOLGA3, PEX1, ZNF211, TMEM135, MUCL1, ZNF154, RBBP6, NTRK1, RPL28, PFKFB3, CHRFAM7A, KIF14, YWHAQ, DDX21, CLIC5, YPEL3,
WRAP73, RPL7, PARD3, MTHFD1L, CD164, NDUFB9, CRTC1, PKP4, OAS3, DIP2A, TCF7L2, CA12, CASC3, CHAF1A, EREG, UTP6, PRSS1, HDAC10, OGT, YKT6, RBM25, ZNF141, REV1, SNX14, PARP16,
DGAT2, ZNF133, BRI3, USP47, ATP6V1F, CRELD2, SH3YL1, RNF125, SPECC1L, DNAJA3, ABCG2, PHF19, KMT2A, GCC1, SPEF2, CD47, KPNA1, GAPDH, INTS8, GON4L, KLHL21, ACTBL2, SH2B1, WDR77, MC1R,
AARS1, XPA, SLC38A2, LRRC47, ENAH, ZBTB14, CYP4Z1, SERPINB3, MAPK8IP1, KANSL1, ANXA13, JTB, KPNA7, DIAPH1, LDHA, LYSMD4, C1orf56, NRF1, AXIN1, ANK3, SESN2, PGK1, MUC21, IMMT, TNFRSF14,
ATF5, MYO5C, SULT1A1, MTDH, CCDC167, ZNF324B, GLS2, AVPR2, MRPL22, ZMYND8, RIPK2, PIAS3, SYNCRIP, CEP170B, OXSM
